globe disease
Homo sapiens, Harmonizome dataset DISEASES Curated Gene-Disease Association Evidence Scores

Set type: disease
Association: gene-disease associations by integrating evidence from manual literature curation
Measurement: association by literature curation

Genes (231):
CNGA3, LCA5, ADAM9, BFSP1, FAM161A, CRYBB2, FSCN2, ABHD5, CFHR4, IMPDH1, MYO7A, F13B, WDR19, TIMP3, FOXE3, CX3CR1, GNPAT, FTL, GALK1, RB1, BEST1, SEMA4A, OCRL, RAB3GAP2, PDE6B,
DHDDS, SPATA7, C1QTNF5, OPTN, HMCN1, PRPH2, GNAT1, HMX1, VSX2, RLBP1, SIX6, RECQL4, FBLN5, SLC33A1, ELOVL4, RDH12, EPHA2, EYS, GJA1, CRYAA, NTF4, CACNA1F, C3, MYOC, LIM2,
RP1, GJA3, VCAN, NRL, HCCS, CDH23, CRYGD, RP2, VAX1, RPGRIP1, MAP2, PHYH, CFH, DMPK, HYCC1, ZNF513, GPR179, MVK, TULP1, CRX, PCDH15, SRD5A3, MERTK, PITX3, MYH9,
SDCCAG8, EBP, LTBP2, TBK1, ALMS1, APOE, RHO, CST3, CYP27A1, PRPF6, SLC24A1, IMPG2, CFI, PEX7, CYP1B1, TLR4, PAX6, USH1C, FOXC1, RIMS1, OPA3, CFHR5, CERKL, CRYBA1, CRYBB1,
SNX3, RP9, GPR143, RGR, C9, ABCA4, CHMP4B, CHN1, COL11A1, RBP3, CRYBA2, TOPORS, AIPL1, RAX2, KLHL7, RARB, CRYBB3, RD3, NAA10, ROM1, NYX, PCYT1A, USH2A, SLC7A14, EPG5,
PDE6A, NEK2, CRYGS, ADGRV1, CRYAB, CTDP1, KCNJ13, GDF3, GRK1, IDH3B, CEP290, HTRA1, ALDH1A3, MAF, ARL6, CNGB1, SAG, CFB, BCOR, PRPF31, ABHD12, CABP4, ERCC6, NR2E3, GJA8,
PROM1, ERCC2, ERCC1, GALT, SMOC1, USH1G, GDF6, LRAT, UNC119, COL2A1, CRYGB, CA4, SLC4A4, ABCB6, CHM, MFRP, GUCA1B, TDRD7, BFSP2, LRP5, KCNV2, CNNM4, SNRNP200, FZD4, CDHR1,
SOX2, PDE6G, GFER, RAX, TRPM1, CRYBA4, WDR36, PRCD, HMGB3, CNGA1, CFHR2, CFAP418, GRM6, HSF4, GUCY2D, SHH, STRA6, RAB28, CRYGC, TTC8, AGPS, SLC16A12, PCARE, RPGR, MAK,
CETP, PRPF8, OTX2, CLRN1, ASPM, C2, MIP, LIPC, PDZD7, AGK, PITPNM3, LOXL1, LRIT3, ASB10, FLVCR1, PABPN1, PRPF3, PITX2, NMNAT1, FYCO1, CNGB3, CIB2, NHS, RPE65, WFS1,
CRB1, BMP4, HARS1, NDP, TTLL5, VIM
